Gene list: Amenorrhea
Species: Homo sapiens
Database: Enrichr library DisGeNET
Set type: genes associated with a disease
Resource: https://www.disgenet.org

Genes (48):
AIP AR BRCA1 BRD2 CAPN10 CDH23 CPB2 CYP17A1 CYP19A1 CYP2D6 DRD2 FMR1 FOXL2 FSHB FSHR GLI2 HESX1 HFE HFM1 HJV HSD17B6 HTR1D LGR6 LHCGR LHX4
MEN1 NOS3 NR3C1 OPRD1 OTX2 OXTR PAEP PAH POLG POMC POR POU1F1 PRL PRLR PROP1 PYY SOX3 TFR2 TNFRSF11B TP53INP2 TXNRD1 WNT4 WNT7A
